Organism: Sus scrofa
Source: Gene Ontology annotations
Aspect: molecular function
Evidence codes: IEA electronic annotation

Genes annotated directly (1):
- FOLH1B (folate hydrolase 1B): enables, IEA

GO term: Ac-Asp-Glu binding
Binding to Ac-Asp-Glu.
Identifier: GO:1904492
Parent terms: is a anion binding; is a oligopeptide binding
